L3MBTL3 (L3MBTL histone methyl-lysine binding protein 3)
Homo sapiens, ChEA3 tissue library, hematopoietic

Content: genes co-expressed with the factor in samples of this tissue

Co-expressed genes (300):
CYCSP11, AC231657.1, RPSAP37, RP1-102G20.4, RP11-108K3.5, ZNF630, RNFT2, ZNF654, RP11-325E5.4, CENPQ, GS1-542M4.3, DLG3, RP11-158C21.3, CTD-2545M3.6, OR4A1P, SENP8, RP11-1006G14.3, TMEM168, RHOT1P2, KB-1027C11.4, HECTD1, STX6, RP11-313I2.13, ENPP7P11, RP11-640N20.1,
AZIN2, TWF1P1, TIPE1, RP11-471L13.3, RPS26P52, RP11-178A10.3, AKR1C6P, PPIAP23, NCAPD3, ZMYM6, RPS6P7, CEP76, AC010900.2, VDAC1P1, SNX18P25, CYCSP12, RP11-170L3.4, DAPP1, PLN, BTN3A3, MED8, SYNJ2BP, LGALS7, WDR72, TTC21A,
BMS1P16, IRF4, ASB9, CLCN6, NDUFA5P1, ALOX12B, RPLP0P7, SLC28A2, RP11-433O3.1, GTF2IP20, KRT8P41, NDUFA5P11, CNNM1, E2F5, NDUFA5P12, CTD-2521M24.13, SCN2B, AC006355.3, LSM12, HNRNPA1L3, RP11-503N18.5, SOX30, PSMD10P2, XKR4, RPL5P31,
RP11-767C4.1, SMYD4, RP11-569A2.2, HRK, TRMT13, NREP, MAPT, SPRED3, DENND4A, MRPL49P1, LRRC74BNL, BRCA2, PCDHB11, PXYLP1, COLEC11, EIF2A, CDC40, RP11-364P2.2, BMS1, RP11-91A18.1, NPHP1, SEPTIN4, CCDC8, RP13-198D9.4, RGPD8,
RP11-141C7.2, SNHG33, MOGAT3, ALDH1L1, ZNF852, FRMD1, IGLJ1, CBY1, PLA2G4B, NDUFA5P3, EID2B, GOLIM4, CCDC40, SLC25A45, GUSBP2, TTC41P, SLC25A16, GSTT4, APOC1P1, RPS3AP2, LMOD2, SH2B3, THAP1, FAM74A4, ZNF432,
YWHAQP5, TACR3, AC007347.1, IGKJ2, DPRXP4, ADAM29, CLCN2, CSTF2, TTC16, KRT18P26, OMD, ACTBP1, MAS1, RPS11P6, ATIC, DNAJC18, TSHZ2, CLMN, HS3ST3B1, PGAM5, AC007395.4, NDE1P2, FLJ42102, RP11-508N22.6, ZNF708,
TBC1D30, UBXN4, RP11-351I24.3, RP11-548K12.6, FDPSP6, RPS3AP5, MYH7B, RPS3AP26, LRPPRC, RP11-90H3.2, GLRXP3, RP11-345J4.5, TAC4, HAMP, RP11-430C1.2, RP11-175B9.3, LGI1, RP11-160C18.2, CEP83, KCTD18, IGKJ1, POPDC1, HELLS, NIM1K, SLC9A6,
SLC25A42, TNNI1, TRMT10B, RP11-36C20.1, OSGIN1, MAP2K4, ZNF610, RP11-481E4.1, TAS2R12P, NPTXR, RP11-337C18.4, ZNF442, CTD-2192J16.15, DNAJB7, RHEBP3, RFX8, RP11-777B9.4, NPM1P19, ZNF776, CCDC38, PLEKHA7, IQANK1, MKRN9P, TYR, RAD18,
MCOLN3, RPS3AP6, PPP1R12A, GLB1L3, ELF5, DNAJC16, CMC4, AC024937.6, HSCB, PSPC1P1, BLM, DRAXIN, ODAPH, MTND4P30, DCDC2, NPRL2, FBXO27, CCDC28A, RP11-10L12.2, RP11-456P18.2, RP11-161N3.3, THUMPD1, ST13P3, SYT16, RP11-43P5.1,
GSG1, MCMDC2, PIGR, GSTM1, GTF2IP7, PDE4C, CPT2, EEF1A1P9, LRRC74B, ASCC1, TRMT44, GRK7, ZNF382, CRYGS, DYDC2, SLC36A3, CARM1LP, ANKRD54, OTUD6A, EYS, PRELID3A, ZSCAN32, MAP3K10, AGBL1, TRIM33,
PLA2G4C, SRGAP3, GNE, RP11-382D8.5, RP11-278C7.2, MAEL, SYP, GPC2, CNOT9, CA6, ASGR1, ERN2, CA13, Z97634.3, SMG1P5, UPK1B, COX18, TPI1P1, RP11-231P20.2, BPHL, CENPL, IGKJ3, RP11-618K16.4, XRCC6P1, LINC00674,
TMIGD2, COMMD4, SNX18P12, IRGQ, TMEM130, CC2D2B, TTC19, RALGAPA1, MIER1, KCNE4, VSIG10, MLXIPL, SULT2A1, CTXND1, DCDC1, LEP, ADA2, TRIM16L, FAM186A, SPMIP8, RP11-16F15.2, SLC12A8, SLC7A14, KLC3, SLC25A6P2
